Organism: Homo sapiens
Source: Gene Ontology annotations
Aspect: biological process
Evidence codes: IBA biological aspect of ancestor; IDA direct assay; IEA electronic annotation; IMP mutant phenotype; ISS sequence or structural similarity; NAS non-traceable author statement; TAS traceable author statement

Genes annotated directly (128):
- CRYGC (crystallin gamma C): involved in, IMP PMID:12011157; IMP PMID:18618005; IBA; IEA
- GUCY2F (guanylate cyclase 2F, retinal): involved in, TAS PMID:7777544; ISS; IBA
- CABP2 (calcium binding protein 2): involved in, ISS; IBA
- CNGB3 (cyclic nucleotide gated channel subunit beta 3): involved in, TAS PMID:10888875; IMP PMID:10958649; IMP PMID:11536077; IMP PMID:15712225; 1 more
- OPA1 (OPA1 mitochondrial dynamin like GTPase): involved in, IMP PMID:11017080
- CHRNB2 (cholinergic receptor nicotinic beta 2 subunit): involved in, ISS
- CABP4 (calcium binding protein 4): involved in, IMP PMID:16960802; IBA
- DRAM2 (DNA damage regulated autophagy modulator 2): involved in, IMP PMID:25983245
- PAX6 (paired box 6): involved in, TAS PMID:10441571
- OAT (ornithine aminotransferase): involved in, TAS PMID:2793865
- CRYGD (crystallin gamma D): involved in, IMP PMID:12011157; IMP PMID:12676897; IMP PMID:9927684; IBA; 1 more
- LUM (lumican): involved in, TAS PMID:10802664
- PRR4 (proline rich 4): involved in, TAS PMID:7544782
- RBP3 (retinol binding protein 3): involved in, TAS PMID:2542268
- PDE6C (phosphodiesterase 6C): involved in, IMP PMID:19615668; IMP PMID:21127010; TAS PMID:8641425; IBA
- NRL (neural retina leucine zipper): involved in, TAS PMID:1729696
- RABGGTB (Rab geranylgeranyltransferase subunit beta): involved in, TAS PMID:8380507
- NYX (nyctalopin): involved in, IMP PMID:11062471; IEA
- RDH8 (retinol dehydrogenase 8): involved in, TAS PMID:10753906
- SIX6 (SIX homeobox 6): involved in, TAS PMID:10512683; IEA
- GUCY2D (guanylate cyclase 2D, retinal): involved in, IMP PMID:15111605; TAS PMID:9888789
- OPN4 (opsin 4): involved in, IEA; ISS
- RRH (retinal pigment epithelium-derived rhodopsin homolog): involved in, TAS PMID:9275222; IEA
- PDE6B (phosphodiesterase 6B): involved in, IMP PMID:10393062; TAS PMID:8394174
- SLC24A1 (solute carrier family 24 member 1): involved in, NAS PMID:9856482; IEA
- ARR3 (arrestin 3): involved in, TAS PMID:8224247
- PITPNA (phosphatidylinositol transfer protein alpha): involved in, TAS PMID:7914867
- VAX2 (ventral anterior homeobox 2): involved in, TAS PMID:10485894
- CHM (CHM Rab escort protein): involved in, TAS PMID:7981670
- ATF6 (activating transcription factor 6): involved in, IMP PMID:26029869
- CRYGS (crystallin gamma S): involved in, IBA; IEA
- OPN1MW2 (opsin 1, medium wave sensitive 2): involved in, IMP PMID:12051694; IMP PMID:1302020; IEA
- RS1 (retinoschisin 1): involved in, IMP PMID:19093009; IEA
- CRYGA (crystallin gamma A): involved in, NAS PMID:12507494; NAS PMID:3670288; IBA; IEA
- RDH12 (retinol dehydrogenase 12): involved in, IMP PMID:12226107; TAS PMID:12226107; IEA
- GUCA1A (guanylate cyclase activator 1A): involved in, IMP PMID:18706439; IMP PMID:30184081; TAS PMID:9425234; IBA
- AIPL1 (AIP like 1 HSP90 co-chaperone): involved in, TAS PMID:10615133
- COL2A1 (collagen type II alpha 1 chain): involved in, IMP PMID:10486316; IMP PMID:16752401
- COL11A1 (collagen type XI alpha 1 chain): involved in, IMP PMID:10573014; IMP PMID:8872475
- VSX1: involved in, TAS PMID:10673340
- EFEMP1 (EGF-like fibulin extracellular matrix protein 1): involved in, TAS PMID:10369267
- PDE6A (phosphodiesterase 6A): involved in, IMP PMID:10393062; TAS PMID:7493036; IMP PMID:8394174
- GRM8 (glutamate metabotropic receptor 8): involved in, TAS PMID:9473604
- EYA4 (EYA transcriptional coactivator and phosphatase 4): involved in, TAS PMID:9887327
- CNGB1 (cyclic nucleotide gated channel subunit beta 1): involved in, IMP PMID:11379879; IMP PMID:7479749; TAS PMID:7682292; ISS; 1 more
- KRT12 (keratin 12): involved in, TAS PMID:9171831
- CRYBA1 (crystallin beta A1): involved in, NAS PMID:8999933; IBA
- OPN1LW (opsin 1, long wave sensitive): involved in, TAS PMID:7643192; IMP PMID:8213841; IEA
- PDE6H (phosphodiesterase 6H): involved in, IMP PMID:15629837; TAS PMID:8786098; IEA
- BBS2 (Bardet-Biedl syndrome 2): involved in, IMP PMID:25541840
- TULP1 (TUB like protein 1): involved in, TAS PMID:9462750
- CRYAA (crystallin alpha A): involved in, IMP PMID:14512969; IMP PMID:9467006
- CNGA1 (cyclic nucleotide gated channel subunit alpha 1): involved in, IMP PMID:11379879; TAS PMID:7479749
- RLBP1 (retinaldehyde binding protein 1): involved in, TAS PMID:9326942
- RDH11 (retinol dehydrogenase 11): involved in, IEA
- ATXN7 (ataxin 7): involved in, TAS PMID:9288099
- EML2 (EMAP like 2): involved in, TAS PMID:10521658
- RAX (retina and anterior neural fold homeobox): involved in, TAS PMID:10625658
- KIFC3 (kinesin family member C3): involved in, TAS PMID:9782090
- WFS1 (wolframin ER transmembrane glycoprotein): involved in, IMP PMID:9771706; IMP PMID:9817917
- RHO (rhodopsin): involved in, IMP PMID:8107847; IEA
- SIX3 (SIX homeobox 3): involved in, TAS PMID:10369266; IEA
- TULP2 (TUB like protein 2): involved in, TAS PMID:9096357
- GRK1 (G protein-coupled receptor kinase 1): involved in, TAS PMID:9020843; IEA
- DHRS3 (dehydrogenase/reductase 3): involved in, TAS PMID:9705317
- TYR (tyrosinase): involved in, TAS PMID:7704033
- CRX (cone-rod homeobox): involved in, TAS PMID:9390563
- ABLIM1 (actin binding LIM protein 1): involved in, TAS PMID:9245787
- OPN5 (opsin 5): involved in, IEA
- CACNA1F (calcium voltage-gated channel subunit alpha1 F): involved in, IMP PMID:16505158; IMP PMID:9662399; IMP PMID:9662400; IEA
- RDH5 (retinol dehydrogenase 5): involved in, TAS PMID:10369264
- GNAT1 (G protein subunit alpha transducin 1): involved in, IMP PMID:22190596; TAS PMID:8673138
- PAX2 (paired box 2): involved in, TAS PMID:9106533
- TGFBI (transforming growth factor beta induced): involved in, TAS PMID:9463327
- GPR143 (G protein-coupled receptor 143): involved in, TAS PMID:7647783
- GUCA1C (guanylate cyclase activator 1C): involved in, TAS PMID:10037746; IMP PMID:35328663
- EYA3 (EYA transcriptional coactivator and phosphatase 3): involved in, TAS PMID:9049631
- BEST1 (bestrophin 1): involved in, TAS PMID:9662395
- MYO9A (myosin IXA): involved in, TAS PMID:10409426
- MYO7A (myosin VIIA): involved in, IMP PMID:7870171; IEA
- PDE6G (phosphodiesterase 6G): involved in, IDA PMID:20655036; TAS PMID:7828894; IEA
- COL18A1 (collagen type XVIII alpha 1 chain): involved in, TAS PMID:10942434
- CRYBA4 (crystallin beta A4): involved in, IMP PMID:16960806; NAS PMID:8999933; IBA
- OPN1MW3 (opsin 1, medium wave sensitive 3): involved in, IMP PMID:12051694; IMP PMID:1302020; IEA
- RGR (retinal G protein coupled receptor): involved in, TAS PMID:8641686; IEA
- UNC119 (unc-119 lipid binding chaperone): involved in, TAS PMID:10329014
- ROM1 (retinal outer segment membrane protein 1): involved in, TAS PMID:1610568; IEA
- ADGRV1 (adhesion G protein-coupled receptor V1): acts upstream of or within, ISS | involved in, IBA
- TRPM1 (transient receptor potential cation channel subfamily M member 1): involved in, IMP PMID:19878917
- RDH10 (retinol dehydrogenase 10): acts upstream of or within, IDA PMID:12407145
- CABP1 (calcium binding protein 1): involved in, ISS; IBA
- NR2E3 (nuclear receptor subfamily 2 group E member 3): involved in, TAS PMID:10220376
- CRYBB2 (crystallin beta B2): involved in, TAS PMID:9158139; IBA
- IMPG1 (interphotoreceptor matrix proteoglycan 1): involved in, TAS PMID:9691169; IEA
- FSCN2 (fascin actin-bundling protein 2, retinal): involved in, TAS PMID:10783262
- RP2 (RP2 activator of ARL3 GTPase): involved in, TAS PMID:9697692
- NDP (norrin cystine knot growth factor NDP): involved in, TAS PMID:10484772
- SLC24A2 (solute carrier family 24 member 2): involved in, ISS
- CRYZ (crystallin zeta): involved in, TAS PMID:7835889
- PDE6D (phosphodiesterase 6D): involved in, TAS PMID:9570951
- RAB28 (RAB28, member RAS oncogene family): involved in, IMP PMID:23746546
- OPA3 (outer mitochondrial membrane lipid metabolism regulator OPA3): involved in, IMP PMID:15342707
- IMPG2 (interphotoreceptor matrix proteoglycan 2): involved in, TAS PMID:10702256; IEA
- RPGR (retinitis pigmentosa GTPase regulator): involved in, IMP PMID:9399904; IBA
- GJA3 (gap junction protein alpha 3): involved in, IEA
- CRYBB1 (crystallin beta B1): involved in, TAS PMID:8626774; IBA
- RCVRN (recoverin): involved in, TAS PMID:1672047
- RGS16 (regulator of G protein signaling 16): involved in, TAS PMID:9469939
- CRYGB (crystallin gamma B): involved in, NAS PMID:12507494; IBA; IEA
- RPE65 (retinoid isomerohydrolase RPE65): involved in, TAS PMID:9326941
- RABGGTA (Rab geranylgeranyltransferase subunit alpha): involved in, TAS PMID:8380507
- CNGA3 (cyclic nucleotide gated channel subunit alpha 3): involved in, IMP PMID:10958649; IMP PMID:11536077; IMP PMID:15712225; TAS PMID:9662398
- CRYBB3 (crystallin beta B3): involved in, TAS PMID:8999933; IBA
- ZIC2 (Zic family zinc finger 2): involved in, ISS
- COL1A1 (collagen type I alpha 1 chain): involved in, IMP PMID:17557158
- AOC2 (amine oxidase copper containing 2): involved in, TAS PMID:9119395
- OPN1SW (opsin 1, short wave sensitive): involved in, IMP PMID:1531728; TAS PMID:9089077; IEA
- RP1 (RP1 axonemal microtubule associated): involved in, TAS PMID:10391211
- POU6F2 (POU class 6 homeobox 2): involved in, TAS PMID:8601806
- POU4F3 (POU class 4 homeobox 3): involved in, TAS PMID:7623109
- GUCA1B (guanylate cyclase activator 1B): involved in, IMP PMID:15452722; IBA
- GNAT2 (G protein subunit alpha transducin 2): involved in, IMP PMID:12077706; NAS PMID:2534964
- GPR179 (G protein-coupled receptor 179): involved in, IMP PMID:22325362
- PRPH2 (peripherin 2): involved in, TAS PMID:1749427; IEA
- OPN1MW (opsin 1, medium wave sensitive): involved in, TAS PMID:10319869; IMP PMID:12051694; IMP PMID:1302020; IEA
- TACSTD2 (tumor associated calcium signal transducer 2): involved in, TAS PMID:10192395
- SFRP5 (secreted frizzled related protein 5): involved in, TAS PMID:10072424
- ABCA4 (ATP binding cassette subfamily A member 4): involved in, TAS PMID:9425888; IEA

Genes annotated directly: involved in, ISS; IEA (4):
SLC4A10, KCNK9, TH, RD3

Genes annotated directly: involved in, IBA (7):
PCDH15, CRYGN, CRYBA2, CABP5, NXNL2, GPATCH11, CRYBG3

Further genes annotated to more specific terms (10):
- CEP250 (centrosomal protein 250)
- GRM6 (glutamate metabotropic receptor 6)
- PRCD (photoreceptor disc component)
- ATP8A2 (ATPase phospholipid transporting 8A2)
- RGS9BP (regulator of G protein signaling 9 binding protein)
- REEP6 (receptor accessory protein 6)
- CCDC66 (coiled-coil domain containing 66)
- EYS (EGF-like photoreceptor maintenance factor)
- CACNA2D4 (calcium voltage-gated channel auxiliary subunit alpha2delta 4)
- GNAT3 (G protein subunit alpha transducin 3)

GO term: visual perception
The series of events required for an organism to receive a visual stimulus, convert it to a molecular signal, and recognize and characterize the signal. Visual stimuli are detected in the form of photons and are processed to form an image.
Identifier: GO:0007601
Synonyms: sense of sight; sensory visual perception; vision
Parent terms: is a sensory perception of light stimulus
Child terms with annotated genes: detection of light stimulus involved in visual perception (17)
